microRNA set: GO0030674 protein binding bridging
Species: Rattus norvegicus
Database: miEAA, miRWalk GO mature

microRNAs (21):
rno-let-7a-5p, rno-let-7b-5p, rno-let-7e, rno-let-7e-5p, rno-miR-139-5p, rno-miR-204-5p, rno-miR-21-5p, rno-miR-24-3p, rno-miR-290, rno-miR-298-5p, rno-miR-29a-3p, rno-miR-29b-3p, rno-miR-29c-3p, rno-miR-30a-5p, rno-miR-320-3p, rno-miR-338-3p, rno-miR-34a-5p, rno-miR-382-5p, rno-miR-485-5p, rno-miR-497-5p, rno-miR-98-5p
